# positive regulation of oxidative phosphorylation

Organism: Macaca mulatta
Source: Gene Ontology annotations
Aspect: biological process
Evidence codes: IEA electronic annotation

Any process that activates or increases the frequency, rate or extent of oxidative phosphorylation.

Genes annotated directly (2):
- SIRT3 (sirtuin 3): involved in, IEA
- VCP (valosin containing protein): involved in, IEA

Identifier: GO:1903862
Synonyms: positive regulation of respiratory-chain phosphorylation; up regulation of oxidative phosphorylation; up regulation of respiratory-chain phosphorylation; up-regulation of oxidative phosphorylation; up-regulation of respiratory-chain phosphorylation; upregulation of oxidative phosphorylation
Parent terms: is a regulation of oxidative phosphorylation; is a positive regulation of cellular respiration
Regulates: positively regulates oxidative phosphorylation
